Organism: Homo sapiens
Source: DisGeNET, curated associations
Class: Disease or Syndrome

Associated genes (4):
- CACNB4 (calcium voltage-gated channel auxiliary subunit beta 4): score 0.30; CTD; 1 papers
- CHRNA7 (cholinergic receptor nicotinic alpha 7 subunit): score 0.30; CTD; 1 papers
- SCN1A (sodium voltage-gated channel alpha subunit 1): score 0.30; CTD; 1 papers
- JRK (Jrk helix-turn-helix protein): score 0.30; CTD; 1 papers

Disease: Generalized Nonconvulsive Seizure Disorder
UMLS: C0017332
